Motor Cortex-cluster-SST+ DEFB108B+ Layer 1 GABAergic Neuron
Homo sapiens, Enrichr library Azimuth 2023

Set type: marker genes of a cell type
Resource: https://azimuth.hubmapconsortium.org/

Genes (9):
THSD7A, SYT10, ARPP21, SYNPR, CPE, SST, NR2F2, SLC10A4, DEFB108B
